# presynapse organization (GO:0099172)

Organism: Homo sapiens
Source: miEAA, GO Annotations indirect mature

microRNAs (2):
hsa-miR-335-5p hsa-miR-26b-5p
